Organism: Bos taurus
Source: Gene Ontology annotations
Aspect: biological process
Evidence codes: IBA biological aspect of ancestor; IEA electronic annotation; ISS sequence or structural similarity

Genes annotated directly (3):
- GBA1 (glucosylceramidase beta 1): involved in, IEA; ISS
- SCCPDH (saccharopine dehydrogenase (putative)): involved in, IBA
- ST3GAL6 (ST3 beta-galactoside alpha-2,3-sialyltransferase 6): involved in, ISS; IBA; IEA

Genes annotated directly: involved in, IEA (6):
GAL3ST1, GAL3ST2, GAL3ST3, GAL3ST4, GBA2, ST3GAL4

Further genes annotated to more specific terms (49):
- A0A3Q1MBJ2
- ARV1 (ARV1 homolog, fatty acid homeostasis modulator)
- B4GALT4 (beta-1,4-galactosyltransferase 4)
- B4GALT6 (beta-1,4-galactosyltransferase 6)
- CWH43 (cell wall biogenesis 43 C-terminal homolog)
- DEGS1 (delta 4-desaturase, sphingolipid 1)
- DPM1 (dolichyl-phosphate mannosyltransferase subunit 1, catalytic)
- DPM2 (dolichyl-phosphate mannosyltransferase subunit 2, regulatory)
- DPM3 (dolichyl-phosphate mannosyltransferase subunit 3, regulatory)
- E1B8W6
- FA2H (fatty acid 2-hydroxylase)
- FUT4 (fucosyltransferase 4)
- FUT9 (fucosyltransferase 9)
- G1K1P6
- KDSR (3-ketodihydrosphingosine reductase)
- MPPE1 (metallophosphoesterase 1)
- PGAP2 (post-GPI attachment to proteins 2)
- PGAP3 (post-GPI attachment to proteins phospholipase 3)
- PGAP4 (post-GPI attachment to proteins GalNAc transferase 4)
- PIGA (phosphatidylinositol glycan anchor biosynthesis class A)
- PIGB (phosphatidylinositol glycan anchor biosynthesis class B)
- PIGC (phosphatidylinositol glycan anchor biosynthesis class C)
- PIGF (phosphatidylinositol glycan anchor biosynthesis class F)
- PIGG (phosphatidylinositol glycan anchor biosynthesis class G)
- PIGH (phosphatidylinositol glycan anchor biosynthesis class H)
- PIGK (phosphatidylinositol glycan anchor biosynthesis class K)
- PIGL (phosphatidylinositol glycan anchor biosynthesis class L)
- PIGM (phosphatidylinositol glycan anchor biosynthesis class M)
- PIGN (phosphatidylinositol glycan anchor biosynthesis class N)
- PIGO (phosphatidylinositol glycan anchor biosynthesis class O)
- PIGQ (phosphatidylinositol glycan anchor biosynthesis class Q)
- PIGS (phosphatidylinositol glycan anchor biosynthesis class S)
- PIGU (phosphatidylinositol glycan anchor biosynthesis class U)
- PIGV (phosphatidylinositol glycan anchor biosynthesis class V)
- PIGW (phosphatidylinositol glycan anchor biosynthesis class W)
- PIGX (phosphatidylinositol glycan anchor biosynthesis class X)
- PIGY (phosphatidylinositol glycan anchor biosynthesis class Y)
- PIGZ (phosphatidylinositol glycan anchor biosynthesis class Z)
- PLEKHA8 (pleckstrin homology domain containing A8)
- SPTSSA (serine palmitoyltransferase small subunit A)
- ST3GAL1 (ST3 beta-galactoside alpha-2,3-sialyltransferase 1)
- ST3GAL2 (ST3 beta-galactoside alpha-2,3-sialyltransferase 2)
- ST6GALNAC4 (ST6 N-acetylgalactosaminide alpha-2,6-sialyltransferase 4)
- ST6GALNAC5 (ST6 N-acetylgalactosaminide alpha-2,6-sialyltransferase 5)
- ST6GALNAC6 (ST6 N-acetylgalactosaminide alpha-2,6-sialyltransferase 6)
- ST8SIA2 (ST8 alpha-N-acetyl-neuraminide alpha-2,8-sialyltransferase 2)
- ST8SIA3 (ST8 alpha-N-acetyl-neuraminide alpha-2,8-sialyltransferase 3)
- ST8SIA4 (ST8 alpha-N-acetyl-neuraminide alpha-2,8-sialyltransferase 4)
- ST8SIA6 (ST8 alpha-N-acetyl-neuraminide alpha-2,8-sialyltransferase 6)

GO term: glycolipid biosynthetic process
The chemical reactions and pathways resulting in the formation of glycolipid, a class of 1,2-di-O-acylglycerols joined at oxygen 3 by a glycosidic linkage to a carbohydrate part (usually a mono-, di- or tri-saccharide).
Identifier: GO:0009247
Synonyms: glycolipid anabolism; glycolipid biosynthesis; glycolipid formation; glycolipid synthesis
Parent terms: is a glycolipid metabolic process; is a lipid biosynthetic process; is a carbohydrate derivative biosynthetic process
Child terms with annotated genes: GPI anchor biosynthetic process (30); glycosphingolipid biosynthetic process (19); galactolipid biosynthetic process (2); dolichol phosphate mannose biosynthetic process (3)
